Organism: Homo sapiens
Source: MSigDB 2026.2.Hs, GO biological process

Members (30):
- CREBBP (CREB binding lysine acetyltransferase)
- DDX11 (DEAD/H-box helicase 11)
- IPPK (inositol-pentakisphosphate 2-kinase)
- MACROH2A1 (macroH2A.1 histone)
- MACROH2A2 (macroH2A.2 histone)
- MARS1 (methionyl-tRNA synthetase 1)
- MTOR (mechanistic target of rapamycin kinase)
- NOL11 (nucleolar protein 11)
- NOP53 (NOP53 ribosome biogenesis factor)
- NUCLEOLIN (nucleolin multifunctional protein)
- PIH1D1 (PIH1 domain containing 1)
- POLR1A (RNA polymerase I subunit A)
- POLR1B (RNA polymerase I subunit B)
- POLR1C (RNA polymerase I and III subunit C)
- POLR1D (RNA polymerase I and III subunit D)
- POLR1E (RNA polymerase I subunit E)
- POLR1F (RNA polymerase I subunit F)
- POLR1G (RNA polymerase I subunit G)
- POLR1H (RNA polymerase I subunit H)
- POLR2E (RNA polymerase II, I and III subunit E)
- POLR2F (RNA polymerase II, I and III subunit F)
- POLR2H (RNA polymerase II, I and III subunit H)
- POLR2K (RNA polymerase II, I and III subunit K)
- POLR2L (RNA polymerase II, I and III subunit L)
- PWP1 (PWP1 homolog, endonuclein)
- SIRT7 (sirtuin 7)
- SMARCA4 (SWI/SNF related BAF chromatin remodeling complex subunit ATPase 4)
- SMARCB1 (SWI/SNF related BAF chromatin remodeling complex subunit B1)
- TAF1B (TATA-box binding protein associated factor, RNA polymerase I subunit B)
- TCOF1 (treacle ribosome biogenesis factor 1)

Gene set: GOBP_NUCLEOLAR_LARGE_RRNA_TRANSCRIPTION_BY_RNA_POLYMERASE_I
nucleolar large rRNA transcription by RNA polymerase I
Exact source: GO:0042790
